glycerophospholipid metabolic process
Homo sapiens, Gene Ontology annotations

The chemical reactions and pathways involving glycerophospholipids, any derivative of glycerophosphate that contains at least one O-acyl, O-alkyl, or O-alkenyl group attached to the glycerol residue.

Identifier: GO:0006650
Synonyms: glycerophospholipid metabolism; phosphoglyceride metabolic process; phosphoglyceride metabolism
Parent terms: is a phospholipid metabolic process; is a glycerolipid metabolic process
Child terms with annotated genes: GPI anchor metabolic process (31); phosphatidylserine metabolic process (22); phosphatidylethanolamine metabolic process (27); CDP-diacylglycerol metabolic process (14); platelet activating factor metabolic process (10); phosphatidylcholine metabolic process (67); phosphatidylglycerol metabolic process (32); phosphatidic acid metabolic process (37); glycerophospholipid biosynthetic process (196); glycerophospholipid catabolic process (35); phosphatidylinositol metabolic process (88); 1-phosphatidyl-1D-myo-inositol 4,5-bisphosphate metabolic process (9); 1-phosphatidyl-1D-myo-inositol 3,5-bisphosphate metabolic process (3); phosphatidylinositol 5-phosphate metabolic process (2); lysobisphosphatidic acid metabolic process (2)
Aspect: biological process
Evidence codes: IBA biological aspect of ancestor; IDA direct assay; IEA electronic annotation

Genes annotated directly (5):
- GPAM (glycerol-3-phosphate acyltransferase, mitochondrial): involved in, IBA
- GPAT2 (glycerol-3-phosphate acyltransferase 2, mitochondrial): involved in, IBA
- PGP (phosphoglycolate phosphatase): involved in, IDA PMID:26755581; IEA
- PLA2G15 (phospholipase A2 group XV): involved in, IDA PMID:20410020; IEA
- PNPLA3 (patatin like domain 3, 1-acylglycerol-3-phosphate O-acyltransferase): involved in, IDA PMID:22560221

Genes annotated directly: involved in, IEA (9):
ABHD4, GNPAT, LPCAT2, PLA2G4A, PLA2G4B, PLA2G4C, PLA2G4D, PLA2G4E, PLA2G4F

Further genes annotated to more specific terms (276):
ABCA3, ABHD12, ABHD12B, ABHD16A, ABHD16B, ABHD3, ABHD5, ABHD6, ABHD8, ACP6, AGPAT1, AGPAT2, AGPAT3, AGPAT4, AGPAT5, ALOX15, APOA1, APOA2, APOA4, ARV1, ATG14, ATM, BECN1, BMX, BPNT1,
BPNT2, CDIPT, CDS1, CDS2, CEPT1, CETP, CHAT, CHKA, CHKB, CHPT1, CLN3, CPNE1, CPNE3, CPNE6, CPNE7, CRLS1, CWH43, DBI, DDHD1, DGKA, DGKB, DGKD, DGKE, DGKG, DGKH,
DGKI, DGKK, DGKQ, DGKZ, DPM1, DPM2, EFR3A, EFR3B, ENPP2, ENPP6, ETNK1, ETNK2, FAR1, FIG4, GALR2, GDE1, GDPD1, GDPD3, GPAA1, GPAT3, GPAT4, GPCPD1, HADHA, HDHD5, HYCC1,
HYCC2, IMPA1, IMPA2, INPP1, INPP4A, INPP4B, INPP5A, INPP5B, INPP5D, INPP5E, INPP5F, INPP5J, INPP5K, INPPL1, IP6K1, IP6K2, IP6K3, IPMK, ITPKA, ITPKB, ITPKC, LCAT, LCLAT1, LIPC, LIPH,
LIPI, LPCAT1, LPCAT3, LPCAT4, LPGAT1, LPIN1, MBOAT1, MBOAT2, MBOAT7, MFSD2A, MPPE1, MTM1, MTMR1, MTMR12, MTMR14, MTMR2, MTMR3, MTMR4, MTMR6, MTMR7, MTMR8, MTMR9, NAAA, NAPEPLD, NR1H2,
NR1H3, OC90, OCRL, OSBPL10, OSBPL5, OSBPL8, PAFAH1B1, PAFAH1B2, PAFAH1B3, PCTP, PCYT1A, PCYT1B, PCYT2, PEMT, PGAP2, PGAP3, PGAP4, PGS1, PI4K2A, PI4K2B, PI4KA, PI4KAP2, PI4KB, PIGA, PIGB,
PIGC, PIGF, PIGG, PIGH, PIGK, PIGL, PIGM, PIGN, PIGO, PIGP, PIGQ, PIGS, PIGT, PIGU, PIGV, PIGW, PIGX, PIGY, PIGZ, PIK3C2A, PIK3C2B, PIK3C2G, PIK3C3, PIK3CA, PIK3CB,
PIK3CD, PIK3CG, PIK3R1, PIK3R3, PIK3R4, PIK3R5, PIKFYVE, PIP4K2A, PIP4K2B, PIP4K2C, PIP4P1, PIP4P2, PIP5K1A, PIP5K1B, PIP5K1C, PIP5KL1, PIPSL, PISD, PITPNC1, PITPNM1, PITPNM2, PITPNM3, PLA1A, PLA2G10, PLA2G1B,
PLA2G2A, PLA2G2C, PLA2G2D, PLA2G2E, PLA2G2F, PLA2G3, PLA2G5, PLA2G6, PLA2G7, PLAAT1, PLAAT2, PLAAT3, PLAAT4, PLAAT5, PLB1, PLCB1, PLCB2, PLCB3, PLCB4, PLCD1, PLCE1, PLCG1, PLCG2, PLCH1, PLCH2,
PLCL1, PLCL2, PLD1, PLD2, PLEKHA1, PLEKHA3, PLEKHA4, PLEKHA8, PLSCR1, PNLIPRP2, PNPLA6, PNPLA7, PNPLA8, PON1, PRDX6, PTDSS1, PTDSS2, PTEN, PTPMT1, PTPRQ, RUFY1, SACM1L, SBF1, SELENOI, SERAC1,
SERINC1, SERINC2, SERINC5, SLC30A5, SLC44A1, SLC44A2, SLC44A3, SLC44A4, SLC44A5, SMG1, SMPD4, STARD10, STARD7, SYNJ1, SYNJ2, TAFAZZIN, TAMM41, TIPE3, TMEM150A, TMEM86B, TPTE2, TTC7A, TTC7B, UVRAG, VAC14,
VAPB
